Selenium Metabolism and Selenoproteins
Homo sapiens, miEAA, miRPathDB WikiPathways mature

microRNAs (14):
hsa-miR-8081, hsa-miR-8083, hsa-miR-4259, hsa-miR-223-3p, hsa-miR-937-5p, hsa-miR-4312, hsa-miR-5571-3p, hsa-miR-7975, hsa-miR-627-5p, hsa-miR-384, hsa-miR-155-5p, hsa-miR-642b-5p, hsa-miR-139-5p, hsa-miR-5581-3p
